Organism: Homo sapiens
Source: HGNC gene groups

Members (19):
AARS1, GARS1, TARS1, FARSB, NARS2, SARS2, FARSA, HARS2, EPRS1, DARS2, TARS2, HARS1, FARS2, AARS2, KARS1, DARS1, SARS1, NARS1, PARS2

Gene group: Aminoacyl tRNA synthetases, Class II
Identifier: HGNC group 132
Parent terms: subgroup of Aminoacyl tRNA synthetases
